ANO3-AS1
Homo sapiens, Enrichr library lncHUB lncRNA Co-Expression

Set type: genes whose expression correlates most with the named gene across public RNA-seq samples
Resource: https://amp.pharm.mssm.edu/lnchub/

Genes (100):
- FNIP2 (folliculin interacting protein 2)
- HS6ST3 (heparan sulfate 6-O-sulfotransferase 3)
- ZYG11B (zyg-11 family member B, cell cycle regulator)
- SNX13 (sorting nexin 13)
- SLC13A3 (solute carrier family 13 member 3)
- SLC22A6 (solute carrier family 22 member 6)
- CCDC144A (coiled-coil domain containing 144A)
- MAN2A1 (mannosidase alpha class 2A member 1)
- FCAMR (Fc alpha and mu receptor)
- RNF152 (ring finger protein 152)
- THSD7A (thrombospondin type 1 domain containing 7A)
- UBE2Q2P16 (UBE2Q2 pseudogene 16)
- TRIM51 (tripartite motif-containing 51)
- OR52N2 (olfactory receptor family 52 subfamily N member 2)
- ACADM (acyl-CoA dehydrogenase medium chain)
- AGXT2 (alanine--glyoxylate aminotransferase 2)
- SLC22A8 (solute carrier family 22 member 8)
- ANO3 (anoctamin 3)
- SLC22A12 (solute carrier family 22 member 12)
- CMBL (carboxymethylenebutenolidase homolog)
- DKK3 (dickkopf Wnt signaling pathway inhibitor 3)
- ACSS3 (acyl-CoA synthetase short chain family member 3)
- DGKI (diacylglycerol kinase iota)
- PCK1 (phosphoenolpyruvate carboxykinase 1)
- ELOA2 (elongin A2)
- RBP5 (retinol binding protein 5)
- FAM151A (family with sequence similarity 151 member A)
- CRYBA4 (crystallin beta A4)
- SSTR4 (somatostatin receptor 4)
- CNTNAP5 (contactin associated protein family member 5)
- PDE4D (phosphodiesterase 4D)
- SLC7A7 (solute carrier family 7 member 7)
- LIN7A (lin-7 cell polarity scaffold A)
- BKGD (beta-keto-L-gulonate decarboxylase)
- PTPN20 (protein tyrosine phosphatase non-receptor type 20)
- OR1B1 (olfactory receptor family 1 subfamily B member 1)
- PLCXD3 (phosphatidylinositol specific phospholipase C X domain containing 3)
- SLC7A9 (solute carrier family 7 member 9)
- PEPD (peptidase D)
- ACAT1 (acetyl-CoA acetyltransferase 1)
- ALDH6A1 (aldehyde dehydrogenase 6 family member A1)
- SPMIP2 (sperm microtubule inner protein 2)
- SLC16A7 (solute carrier family 16 member 7)
- MSH4 (mutS homolog 4)
- FAM24A (family with sequence similarity 24 member A)
- SLC17A1 (solute carrier family 17 member 1)
- STPG2 (sperm tail PG-rich repeat containing 2)
- SLC22A13 (solute carrier family 22 member 13)
- AP5M1 (adaptor related protein complex 5 subunit mu 1)
- CRYL1 (crystallin lambda 1)
- PLCZ1 (phospholipase C zeta 1)
- PRY2 (PTPN13 like Y-linked 2)
- AMBN (ameloblastin)
- NOX4 (NADPH oxidase 4)
- ACY1 (aminoacylase 1)
- SLC5A12 (solute carrier family 5 member 12)
- AGMAT (agmatinase (putative))
- UGT2B7 (UDP glucuronosyltransferase family 2 member B7)
- TAS2R13 (taste 2 receptor member 13)
- INPP4B (inositol polyphosphate-4-phosphatase type II B)
- RNF212B (ring finger protein 212B)
- CLNK (cytokine dependent hematopoietic cell linker)
- PPARGC1A (PPARG coactivator 1 alpha)
- MIOX (myo-inositol oxygenase)
- WDR72 (WD repeat domain 72)
- PRY (PTPN13 like Y-linked)
- ATP6V1A (ATPase H+ transporting V1 subunit A)
- GLYAT (glycine-N-acyltransferase)
- CHIC1 (cysteine rich hydrophobic domain 1)
- UNC13C (unc-13 homolog C)
- MOB1B (MOB kinase activator 1B)
- CUL5 (cullin 5)
- CPEB4 (cytoplasmic polyadenylation element binding protein 4)
- MINDY2 (MINDY lysine 48 deubiquitinase 2)
- ALDOB (aldolase, fructose-bisphosphate B)
- PRODH2 (proline dehydrogenase 2)
- TRIM51G (tripartite motif-containing 51G)
- OR1L8 (olfactory receptor family 1 subfamily L member 8)
- HOGA1 (4-hydroxy-2-oxoglutarate aldolase 1)
- CDH7 (cadherin 7)
- UGT3A1 (UDP glycosyltransferase family 3 member A1)
- PPM1L (protein phosphatase, Mg2+/Mn2+ dependent 1L)
- LRRC9 (leucine rich repeat containing 9)
- SLC36A2 (solute carrier family 36 member 2)
- CUBN (cubilin)
- TINAG (tubulointerstitial nephritis antigen)
- SLC34A1 (solute carrier family 34 member 1)
- ABCA5 (ATP binding cassette subfamily A member 5)
- TMEM33 (transmembrane protein 33)
- ACOT11 (acyl-CoA thioesterase 11)
- SLC34A3 (solute carrier family 34 member 3)
- MSRA (methionine sulfoxide reductase A)
- ABHD14A-ACY1 (ABHD14A-ACY1 readthrough)
- ACSF2 (acyl-CoA synthetase family member 2)
- BHMT2 (betaine--homocysteine S-methyltransferase 2)
- SYT10 (synaptotagmin 10)
- GATM (glycine amidinotransferase)
- PBLD (phenazine biosynthesis like protein domain containing)
- HAO2 (hydroxyacid oxidase 2)
- SLC2A13 (solute carrier family 2 member 13)
